# Alopecia immunodeficiency

Organism: Homo sapiens
Source: Enrichr library Rare Diseases GeneRIF ARCHS4 Predictions
Set type: genes associated with a disease
Resource: https://www.ncbi.nlm.nih.gov/gene/about-generif

Genes (200):
ABHD13 AC013264.1 ADCY7 ADGRE2 ADGRE4P AKAP13 AKNA ANKRD44 AOAH AP5B1 APBB1IP APOL6 ARAP1 ARHGAP25 ARHGAP27 ARHGAP30 ARHGAP4 ARHGAP45 ARHGEF1 ARID5A ATP11B ATXN7 BACH2 BCL2 CARD11
CARMIL2 CCDC88B CCDC88C CD37 CD79B CDC42SE1 CFLAR CHD2 CIITA CREBBP CSK CTB-133G6.1 CTD-2207O23.3 CUL9 CYLD CYTH1 CYTH4 DDX17 DDX60L DENND3 DENND4B DGKA DNHD1 DNTT DOCK10
DOCK11 DOCK2 DOCK8 DRD3 EHBP1L1 EML3 EP300 EPB41 ETS1 FAM53B FBRS FGD2 FMNL1 FMNL3 FNBP4 GAB1 GALNT7 GCNT7 GMIP GRAPL GRK2 GVINP1 HCK HCLS1 HECA
HERC1 HLA-A IGHV5-78 IKBKB IKZF1 IL10RA IL17RA IL4R INPP5D IRF1 IRF5 ITGAL JADE2 JAK3 KDM2A KDM7A KLF13 LAPTM5 LCN6 LCP1 LCP2 LDLRAD4 LEF1 LGALS9 LILRB1
LRCH4 LRRC37A4P LYN MAP3K1 MLLT6 MX2 MYCBP2 MYO1G MYO9B NBEAL2 NCKAP1L NIN NLRC5 NOD2 NOTCH1 NR2C2 NUP210 PARP10 PARP14 PARVG PAX5 PCNX1 PIK3AP1 PIK3CD PIK3CG
PIK3R5 PLCB2 PLEKHA2 PRKCH PSD4 PTK2B PTPRC PTPRE PTPRJ RAG1 RAG2 RAPGEF1 RASAL3 RASGRP2 RASSF5 RBM33 RCSD1 REL RELB RELT RHBDF2 RIPOR2 RNF213 RP11-12J10.3 RP11-451O13.1
RPS6KA1 SAMD9 SASH3 SBNO2 SH3BP1 SH3TC1 SLC12A6 SMCHD1 SMG1 SMG1P1 SORL1 SSH2 STAT6 STK10 STK4 SUN2 SYK SYNE2 SYNE3 TAP1 TCF7 TEP1 TFEB THEMIS2 TIGD2
TMC6 TMC8 TMEM131L TNFAIP2 TNFRSF14 TNFRSF1B TNIP1 TOP2B TP53INP1 TRAF1 TRANK1 TRAPPC10 TRGV5P TRIM22 TRIM64B TRPM2 TYK2 TYMP USP15 VAV1 VPS13C WASHC4 WDFY4 WIPF1 ZC3H12A
